Phenotype: Diffuse leiomyomatosis
Organism: Homo sapiens
Source: Human Phenotype Ontology gene annotations
Identifier: HP:0006756
Parent terms: is a Soft tissue neoplasm

Genes with this phenotype in their diseases (4):
- COL4A6 (collagen type IV alpha 6 chain): X-linked Alport syndrome-diffuse leiomyomatosis (ORPHA:1018, frequent)
- COL4A5 (collagen type IV alpha 5 chain): X-linked Alport syndrome (OMIM:301050); X-linked Alport syndrome-diffuse leiomyomatosis (ORPHA:1018, frequent)
- COL4A4 (collagen type IV alpha 4 chain): X-linked Alport syndrome (OMIM:301050)
- COL4A3 (collagen type IV alpha 3 chain): X-linked Alport syndrome (OMIM:301050)
